Organism: Homo sapiens
Source: ChEA3 tissue library, heart
Content: genes co-expressed with the factor in samples of this tissue

Co-expressed genes (300):
ZNF562, SECISBP2L, LATS1, ZNF619, ZNF37A, GK5, SPG11, AKAP11, MKLN1, SCAF11, ASH1L, ZC3H12C, TCEANC2, STK3, ZNF41, APC, CLN5, CLK4, ZNF17, BICRAL, NPHP3, ZNF577, DDX60L, N4BP2L2, LRRC57,
MAP3K2, ZNF559, LNPEP, HECTD1, FCHO2, BRD10, USP8, TMOD2, ARFGEF1, ZHX1, MIA3, ZSCAN30, PHC3, KRIT1, ZBTB25, TRMT10B, STAM2, PIK3CA, ATP11B, ZMYM6, RASAL2, ARHGAP21, ZNF224, FNIP1, FBXL3,
MLH3, NUFIP2, SAMD8, ZNF248, SPAG9, SETDB2, NR2C2, RASSF9, AGO3, ZNF568, C8orf44, ZNF527, ZNF37BP, BMPR2, PDE12, TRPM7, MORC3, UBE4A, GLIPR1L2, NFIB, ARMC2, NEK1, VCPIP1, POLK, SNX13,
ZNF780B, RNF180, NFIA, EXOC8, RSPH3, SYNJ1, ZNF132, ZNF680, XIAP, NCOA2, SMARCA2, RAB30, DPP8, PURA, RUFY3, WHAMMP2, RBL2, IBTK, KIF16B, PIK3R4, RBMS3, HECW2, SLC35F5, GIGYF2, PCNX1,
LPP, MYCBP2, OTULIN, ALPK1, ZFP28, MBD5, PEAK1, KCTD18, PTPDC1, RAPGEF2, ZNF546, CAPN7, REV3L, ZNF26, ZNF615, TMEM192, TENT2, PLD1, KATNAL1, GDAP2, ZFYVE16, STXBP3, GPR155, NEGR1, GIT2,
SETX, RNF19A, ZMYM5, ZNF234, MTMR9, PARD3B, STX7, ARHGEF12, TNRC6B, PRKCE, MTO1, BDP1, ZC3H11D, TNRC6A, SOS2, PDE8A, DDHD2, ALS2, HCFC2, PTCD2, NHLRC2, MAP4K3, CAMSAP2, TCTN1, ASXL2,
DRC3, RUFY2, ZNF91, PARP14, ATF2, FAABTP, ZFP3, ZDHHC17, MYO9A, OGT, GRM6, FGD4, ARMC8, ARFGEF2, PEX13, FOXN2, UBN2, AFG1L, SLC12A6, DNAAF9, MTRF1, KMT2E, QTMAN, FHIP2A, CNOT6L,
MPDZ, ARHGAP12, SETD7, KLF12, USF3, INVS, RNASEL, ITCH, FAM120C, USP45, SENP7, DYRK1A, ZNF776, DOP1A, CEP350, CRYZL1, SEPSECS, COG3, NR3C2, DDX59, ZNF333, SOS1, VPS8, ICA1L, APPL1,
BLZF1, NAPG, ZNF518B, EFCAB7, RFTN2, KIF3A, NR3C1, C6orf163, CNKSR3, UBR1, EXOC1, HOOK3, ZYG11B, EXOC6B, KLHDC10, ZNF33A, ZNF426, LONP2, GNPDA2, TMEM106B, ZNF283, ZNF542P, DDX6, ZNF407, PAN3,
ZBTB44, TCF4, CEP112, ZNF12, TRAPPC8, C3orf70, DENND4C, ZNF432, IFNAR1, JMY, DNAJC13, TCP11L2, KBTBD2, WDFY3, LMBRD2, PHLDB2, OPHN1, AHNAK, MTMR10, SEC22C, FBXO34, ITPR1, SFMBT1, CNOT4, VPS54,
AHCTF1, AP5M1, AGBL3, ZCCHC4, SNX19, CCDC186, IFT172, FAM135A, DGKE, ZNF791, YTHDC2, ZNF284, BLTP1, RELCH, MACF1, AKAP9, RBAK, TCAIM, GPALPP1, PDZD8, RP11-437B10.1, ATXN1, ZEB2, OGA, UBR2,
ZNF841, ZFX, CENPC, ZNF563, MED23, UBR3, BTBD7, SPTBN1, MFN1, MINDY2, PXMP4, EPC2, ZNF510, TMEM212, ZNF81, EEA1, KMT2C, LRCH1, TBCCD1, CCDC122, HTN3, EFCAB14, THUMPD1, SLC33A1, RBSN

Transcription factor: ZNF585B (zinc finger protein 585B)
